# Mature NK T cell - Kidney

Organism: Homo sapiens
Source: Enrichr library HuBMAP ASCTplusB augmented 2022
Set type: marker genes of a cell type
Resource: https://hubmapconsortium.github.io/ccf-asct-reporter/

Genes (102):
AOAH, BIN2, C16orf54, C1QB, C1QC, C3AR1, CCL4, CCL5, CCR1, CCR2, CCR5, CD2, CD244, CD300A, CD300LF, CD38, CD3D, CD3E, CD3G, CD48, CD53, CD84, CD86, CD8B, CD96,
CLEC10A, CST7, CTSW, CXCL9, DOK2, FCER1A, FCER1G, FCGR2B, FCGR3A, FGR, FPR3, GBP4, GIMAP4, GIMAP5, GIMAP6, GIMAP7, GMFG, GNLY, GPR65, GZMA, GZMB, GZMH, GZMK, HCLS1, HCST,
HLA-DRA, IGLC2, IL12RB1, IL16, IL2RA, IL2RG, IRAG2, ITGAL, ITGB7, JAML, LAIR1, LCP2, LY86, LYZ, MNDA, MPEG1, MS4A4A, MS4A6A, MS4A7, NCF4, NCKAP1L, NKG7, PARVG, PLEK, PRF1,
PTPN7, PTPRC, PYHIN1, RNASE6, RUNX3, SAMSN1, SASH3, SH2D1A, SIT1, SLA, SLAMF1, SLAMF6, SNX20, SPN, TAGAP, THEMIS, TIPE2, TNFSF8, TRAC, TRAF3IP3, TRAT1, TRBC1, TRDC, TRGC1, TRGC2,
TYROBP, VSIG4
